Compound: TNP-ATP (sodium salt) 
Species: Homo sapiens
Database: Probes & Drugs

Targets (4):
- P2RX3 (purinergic receptor P2X 3): cellular pActivity 7.75
- P2RX2 (purinergic receptor P2X 2): cellular pActivity 7.19
- P2RX1 (purinergic receptor P2X 1): biochemical pActivity 8.22; cellular pActivity 6.92
- P2RX4 (purinergic receptor P2X 4): cellular pActivity 5.56
